# Mycofactocin Synthesis Pathway iModulon

Organism: Mycobacterium tuberculosis H37Rv
Source: iModulonDB, dataset modulome
Method: independent component analysis of an RNA expression compendium
Expression variance explained: 0.49%

Member genes:
- Rv0691A: mycofactocin precursor
- Rv0692: mycofactocin system protein MftB [Function unknown]
- Rv0693: mycofactocin radical SAM maturase MftC [Energy production and conversion]
- Rv0694: mycofactocin system heme/flavin oxidoreductase MftD [Energy production and conversion]
- Rv0695: mycofactocin system creatinine amidohydrolase family protein MftE [Function unknown]
- Rv3269: hypothetical protein [Function unknown]

Function: Manually annotated iModulon that captures multiple genes associated with mycofactocin metabolism
Category: Fatty Acid/Cholesterol
Overlap with the known regulon: precision 83%, recall 83%
